PRRX1 human tf ARCHS4 coexpression
Homo sapiens, Enrichr library ARCHS4 TFs Coexp

Set type: genes whose expression correlates most with the named gene across public RNA-seq samples
Resource: http://amp.pharm.mssm.edu/archs4

Genes (298):
ABI3BP, ABL1, AC013461.1, ACKR4, ADAM33, ADAMTS1, ADAMTS12, ADAMTS2, ADAMTSL1, ADGRA2, AEBP1, AFAP1, AHNAK2, ALDH1L2, ALPK2, AMOTL1, ANGPTL2, ANTXR1, ARHGAP10, ARHGEF17, ATOH8, ATP2B4, ATP8B2, B3GNT9, BDKRB2,
BGN, BMP1, C1QTNF1, C1QTNF5, C1R, C1S, CALD1, CALU, CAV1, CAVIN1, CCDC80, CCN4, CD109, CD248, CDH11, CEMIP, CERCAM, CHPF, CKAP4, CLDN11, CLIC4, CLMP, CNOT12, COL12A1, COL14A1,
COL15A1, COL16A1, COL1A1, COL1A2, COL3A1, COL5A1, COL5A2, COL6A1, COL6A2, COL6A3, COL8A1, COL8A2, COPZ2, CPXM2, CREB3L1, CRTAP, CSPG4, CTHRC1, CTIF, CTSK, CYBRD1, CYGB, CYTH3, DAB2, DCN,
DDR2, DKK3, DLC1, DMPK, DNAJC13, DOCK1, DSEL, DST, EFEMP2, EHD2, ELN, EMILIN1, EVC, EXT1, FAM114A1, FAM180A, FAT1, FAT4, FBLN2, FBLN5, FBXO32, FERMT2, FGF7, FHL1, FILIP1L,
FKBP10, FKBP9, FLNC, FMOD, FN1, FNDC1, FNDC3B, FRMD6, FSTL1, FYCO1, GALNT5, GAS1, GAS6, GEM, GNG12, GPC1, GPX8, GREM1, GREM2, H6PD, HDLBP, HEG1, HSPB6, HTRA1, HTRA3,
IGFBP4, IGFBP5, IGFBP7, IL1R1, IL6ST, IRS1, ISLR, ITGA11, ITGA5, ITGAV, ITGB1, ITGB5, ITGBL1, ITPRIPL2, JCAD, KANK2, KDELR3, KIF13A, KIRREL1, LAMA2, LAMA4, LAMB1, LAMB2, LAMC1, LAYN,
LGALS1, LIMA1, LMNA, LOX, LOXL1, LOXL2, LPAR1, LRP1, LRRC15, LRRC32, LTBP1, LTBP2, MAP4, MARVELD1, MCFD2, MEDAG, MFAP4, MFAP5, MMP14, MMP2, MRC2, MRGPRF, MXRA5, MXRA7, MXRA8,
MYL9, MYLK, MYO1C, MYOF, NBL1, NDST1, NEK7, NFATC4, NFE2L1, NFIC, NFIX, NID1, NID2, NOTCH2, NRP1, NT5E, OLFML1, OLFML2B, OSMR, OSR1, P3H3, PALLD, PALM2AKAP2, PAMR1, PARVA,
PCDH18, PCDHGA12, PCDHGB5, PCDHGC3, PCOLCE, PDE4DIP, PDGFRA, PDGFRB, PDZRN3, PHLDB1, PKD2, PLBD2, PLOD1, PLPP3, PLXNA1, PMP22, PODN, POGLUT3, POSTN, PPFIBP1, PRKG1, PRRX2, PTGIS, PTK7, PTPRM,
PTX3, PXDN, RAB23, RASSF8, RCN3, RECK, RHOQ, RP11-231C18.3, RPS6KA2, SAMD4A, SASH1, SCARA3, SCARF2, SELENON, SEPTIN11, SERPINH1, SETD7, SGCD, SH3D19, SH3PXD2A, SH3PXD2B, SLIT3, SMOC2, SMTN, SNAI2,
SNED1, SNX21, SNX33, SNX9, SOD3, SPARC, SPEG, SRPX, SSC5D, SULF1, SVEP1, SVIL, SYDE1, TAGLN, TBX3, TBX5, TEAD1, TGFB1I1, THBS2, THY1, TIMP2, TMEM119, TMTC1, TNC, TNS1,
TNS2, TNXB, TPM2, TPM4, TRAM2, TRIO, TSPAN9, TWIST1, TWIST2, TWSG1, USP53, VASN, VEGFC, VIM, WIPI1, WNT5B, WWTR1, XG, YAP1, ZBTB47, ZCCHC24, ZHX3, ZNF469
